GO term: endonuclease activity
Species: Xenopus tropicalis
Database: Gene Ontology annotations
Description: Catalysis of the cleavage of ester linkages within nucleic acids by creating internal breaks.
Identifier: GO:0004519
Parent terms: is a nuclease activity
Child terms with annotated genes: DNA endonuclease activity (43); RNA endonuclease activity (93)
Aspect: molecular function
Evidence codes: IBA biological aspect of ancestor; IEA electronic annotation

Genes annotated directly (2):
- n4bp2 (NEDD4 binding protein 2): enables, IBA
- dis3 (DIS3 homolog, exosome endoribonuclease and 3'-5' exoribonuclease): enables, IEA; IBA

Genes annotated directly: enables, IEA (12):
endog, apex2, fen1, mre11, ankle1, smg6, ercc5, las1l, zranb3, apex1, endov, rag1

Further genes annotated to more specific terms (120):
nudt16 ints11 XB5765667 fan1 LOC100494601 dnase2b exog ern2 LOC101734301 tsen34 LOC101735039 peg10 LOC116410983 LOC116411676 LOC101731022 dnase1l3 LOC101733107 dbr1 LOC116406574 pld6 LOC108647387 LOC116411687 khnyn LOC105947558 neil2
LOC105948087 LOC108648300 endou rad51c endoul dnase1l2 rnasek LOC116411078 prorp LOC116412356 piwil3 rpp40 drosha aplf LOC116412005 ogg1 LOC108647426 zc3h12c dna2 ern1 piwil4 cuta ago2 rpp38 LOC116410219
LOC101733980 tsen2 snd1 LOC108644818 mus81 slx1a rnaseh1.2 rtl1 LOC116406653 mrpl44 nob1 LOC100497175 tsnax ago4 LOC105947537 polb rpp21 tatdn1 LOC116407661 LOC116411644 LOC108648175 neil1 zc3h12b dnase1l1 LOC105947003
exo1 LOC105946248 piwil2 LOC116408039 LOC101734517 rnaset2 ago3 dnase1 LOC116408824 LOC116410834 LOC100494190 neil3 LOC116411595 LOC108647431 lactb2 dicer1 elac2 nthl1 LOC116406519 LOC108645679 dnase2 zc3h12a gen1 rpp14 alkbh1
LOC116411722 LOC116407696 LOC116407638 LOC105945812 LOC105947845 elac1 endoul2 rnaseh2a LOC116406901 dffb LOC105947938 ercc4 rps3 LOC100493932 LOC108645137 bivm rnaseh1 rcl1 cpsf3 LOC105946367
